negative regulation of meiotic cell cycle (GO:0051447)
Caenorhabditis elegans, WormEnrichr library GO Biological Process AutoRIF

Set type: genes linked to the term through PubMed papers that mention both

Genes (10):
cye-1, pcn-1, mbk-2, let-60, egg-5, mpk-1, cdk-1, unc-75, gld-1, egg-4
